# interdigital region between hindlimb digits 2 and 3

Organism: Mus musculus
Source: Alliance of Genome Resources curated wild-type expression
Aspect: anatomical structure

Genes expressed here (36):
- Adamts8 (ADAM metallopeptidase with thrombospondin type 1 motif 8): (TS23, RNA in situ) PMID:21267068
- Angpt2 (angiopoietin 2): (TS23, RNA in situ) PMID:21267068
- Anxa3 (annexin A3): (TS23, RNA in situ) PMID:21267068
- Cxcl12 (C-X-C motif chemokine ligand 12): (TS23, RNA in situ) PMID:21267068
- Dkk1 (dickkopf WNT signaling pathway inhibitor 1): (TS23, RNA in situ) PMID:21267068
- Dll1 (delta like canonical Notch ligand 1): (TS23, RNA in situ) PMID:21267068
- Fap (fibroblast activation protein): (TS23, RNA in situ) PMID:21267068
- Fndc3a (fibronectin type III domain containing 3A): (TS23, RNA in situ) PMID:21267068
- Fstl1 (follistatin-like 1): (TS20, RNA in situ) PMID:15733672
- Irx3 (Iroquois related homeobox 3): (TS23, RNA in situ) PMID:21267068
- Itih5 (inter-alpha-trypsin inhibitor, heavy chain 5): (TS23, RNA in situ) PMID:21267068
- Kif26b (kinesin family member 26B): (TS23, RNA in situ) PMID:21267068
- Klhl5 (kelch-like 5): (TS23, RNA in situ) PMID:21267068
- Lpl (lipoprotein lipase): (TS23, RNA in situ) PMID:21267068
- Mafb (MAF bZIP transcription factor B): (TS23, RNA in situ) PMID:21267068
- Mmp11 (matrix metallopeptidase 11): (TS22, RNA in situ) PMID:11493527
- Msx2 (msh homeobox 2): (TS20, RNA in situ) PMID:18729207; (TS21, RNA in situ) PMID:18729207
- Neo1 (neogenin): (TS23, RNA in situ) PMID:21267068
- Osbpl6 (oxysterol binding protein-like 6): (TS23, RNA in situ) PMID:21267068
- Pam (peptidylglycine alpha-amidating monooxygenase): (TS23, RNA in situ) PMID:21267068
- Pcsk6 (proprotein convertase subtilisin/kexin type 6): (TS23, RNA in situ) PMID:21267068
- Plcxd2 (phosphatidylinositol-specific phospholipase C, X domain containing 2): (TS23, RNA in situ) PMID:21267068
- Plk2 (polo like kinase 2): (TS23, RNA in situ) PMID:21267068
- Plpp3 (phospholipid phosphatase 3): (TS23, RNA in situ) PMID:21267068
- Ptchd4 (patched domain containing 4): (TS23, RNA in situ) PMID:21267068
- Slc16a2 (solute carrier family 16 (monocarboxylic acid transporters), member 2): (TS23, RNA in situ) PMID:21267068
- Slc26a7 (solute carrier family 26, member 7): (TS23, RNA in situ) PMID:21267068
- Slc35g2 (solute carrier family 35, member G2): (TS23, RNA in situ) PMID:21267068
- Sned1 (sushi, nidogen and EGF-like domains 1): (TS23, RNA in situ) PMID:21267068
- Thsd7a (thrombospondin, type I, domain containing 7A): (TS23, RNA in situ) PMID:21267068
- Tpm1 (tropomyosin 1, alpha): (TS23, RNA in situ) PMID:21267068
- Trem2 (triggering receptor expressed on myeloid cells 2): (TS23, RNA in situ) PMID:21267068
- Tshz1 (teashirt zinc finger family member 1): (TS23, RNA in situ) PMID:21267068
- Unc13c (unc-13 homolog C): (TS23, RNA in situ) PMID:21267068
- Zeb2 (zinc finger E-box binding homeobox 2): (TS23, RNA in situ) PMID:21267068
- Zfhx3 (zinc finger homeobox 3): (TS23, RNA in situ) PMID:21267068

Further genes annotated to more specific terms (9):
- Galnt9 (polypeptide N-acetylgalactosaminyltransferase 9)
- Lrrtm1 (leucine rich repeat transmembrane neuronal 1)
- Mical3 (microtubule associated monooxygenase, calponin and LIM domain containing 3)
- Nell2 (NEL-like 2)
- Osr1 (odd-skipped related transcription factor 1)
- Rgcc (regulator of cell cycle)
- Sgk1 (serum/glucocorticoid regulated kinase 1)
- Sostdc1 (sclerostin domain containing 1)
- Stambpl1 (STAM binding protein like 1)

Identifier: EMAPA:17479
Parent terms: is a hindlimb interdigital region
Child terms with annotated genes: interdigital region between hindlimb digits 2 and 3 mesenchyme (9)
